microRNA set: MYCBP
Species: Homo sapiens
Database: miEAA, miRTarBase mature

microRNAs (41):
- hsa-let-7b-5p
- hsa-miR-101-5p
- hsa-miR-122-5p
- hsa-miR-1289
- hsa-miR-143-3p
- hsa-miR-143-5p
- hsa-miR-183-3p
- hsa-miR-22-3p
- hsa-miR-302c-5p
- hsa-miR-3135b
- hsa-miR-3198
- hsa-miR-32-5p
- hsa-miR-3652
- hsa-miR-3689a-5p
- hsa-miR-3689b-5p
- hsa-miR-3689e
- hsa-miR-3689f
- hsa-miR-4294
- hsa-miR-4309
- hsa-miR-4430
- hsa-miR-4521
- hsa-miR-4534
- hsa-miR-4634
- hsa-miR-4708-5p
- hsa-miR-4755-3p
- hsa-miR-4770
- hsa-miR-4797-5p
- hsa-miR-504-3p
- hsa-miR-552-5p
- hsa-miR-5693
- hsa-miR-5698
- hsa-miR-574-5p
- hsa-miR-6088
- hsa-miR-6499-3p
- hsa-miR-6514-5p
- hsa-miR-6800-5p
- hsa-miR-6812-3p
- hsa-miR-759
- hsa-miR-8082
- hsa-miR-8485
- hsa-miR-93-3p
